Organism: Homo sapiens
Source: DoRothEA, low-confidence levels D and E
Confidence scale: A (highest, curated) to E (lowest, predicted from motifs or co-expression)

Confidence E, positive mode of regulation (732):
TSPYL2, HAUS8, CD69, HNRNPDL, POU6F1, HSPA14, OR5B12, RPAIN, ITSN1, ALDH1A2, DIABLO, SF3B2, GSAP, CERKL, TBC1D21, DIP2A, PAPPA2, NBPF10, REM2, TRA2B, KIF21B, PHRF1, CTH, RELA, MAX,
RPL17, HSPB8, SERPINA3, BCL2L12, ILK, ALKBH6, PPIC, ZFYVE27, ZNF680, DCP1A, RAPGEF6, SNW1, FYRD1, ATP2B4, METRNL, AFDN, ZNF586, CTSV, YY1AP1, ZNF317, RNPS1, KTN1, CCL26, UIMC1, TMEM43,
ZNF343, RBM15, DDX39A, ART3, NBPF14, RPN2, SFMBT1, NUP54, PIP4P1, APELA, SRSF7, CIDEC, RAP1B, NKRF, EIF2B4, RNF114, HNF4A, EIF2AK3, DDX47, C1orf52, DIS3, OSER1, ZMYM5, RUNX1, STX4,
SLC7A8, PLK3, SCML1, PELI1, RELCH, SEMA5B, SMURF1, PDCD6IP, DCN, STK4, CUL4B, UFSP1, SPDYE1, SPATA16, EML2, CT45A1, CUEDC2, LIMS2, ABHD13, ZNF534, MARK3, FBXO31, DDX19B, RPS27, CDH11,
HIP1R, TMEM160, MTCH1, HELB, PARP15, POSTN, ALPK1, PFKFB2, ERN1, APRG1, U2AF1, BET1L, RASSF1, NELFA, CHMP4A, NSD2, IL1RAP, NAA35, ACSS1, ELL, SART3, BNIP1, SYNPO2, PRPF38B, PGA4,
NIBAN1, MOB3B, ADAMTS6, CHD1, GNL1, GTF3C2, JMJD6, RASGEF1B, EHMT1, FBXO42, IFRD1, PISD, PRMT8, PGA5, UHRF2, PMAIP1, IGBP1, GGT6, RCL1, FOXK2, IDH3A, FITM2, ZNF256, CDC25C, ING3,
ADNP2, CRKL, ZNF655, PABIR3, EIF3G, KDM7A, FAM133B, MAPK1IP1L, TXLNG, TAFA1, KIF13A, SLC25A28, UFD1, SPHK2, OSBPL1A, FNIP1, BDNF, HBEGF, L3MBTL2, NBPF12, OTULIN, RASA2, SIAH1, ERVK3-1, CRLF2,
ZSCAN18, AKNA, TBC1D15, QRICH1, CHIC2, GID8, SESN3, GMCL1, TMEM47, CNGB1, PLEKHM1, COMMD9, ATP5F1A, BIN3, INPP5K, ADPGK, ABHD16A, TLR4, CLASRP, DICER1, UBC, EFHC1, LMBR1L, YOD1, NAF1,
PF4, CDK9, IYD, YTHDC1, SMNDC1, LARP4B, TAF9, PGA3, DDX42, DLST, RXFP1, ADGRV1, ITGB3BP, CD28, THG1L, TNFSF10, PIK3IP1, CSNK1E, USP15, ACP7, PHLDB3, ZNF821, RNF4, MPPED1, HMGXB3,
CMA1, MLLT11, OVGP1, CLDND1, KCNIP4, LRIT3, SERPINB3, TRPC4AP, NGDN, ZNF71, MBD1, EIF4E, EDEM1, OLFML2B, LCTL, LPIN1, CCDC146, KCNH5, FOXP1, DDX27, CWF19L1, CAPN12, LY6G5B, WDR75, ZBTB17,
MPZL3, POLR1H, MAFF, NCBP3, SLC20A1, CAMLG, ENTREP2, CDKL1, YJU2B, GSG1L, COL27A1, DUSP4, GOT1L1, GTPBP1, CRAMP1, KAT8, PPP1R15A, FAM209A, TCF25, AP4S1, ZNF611, PPP4R3A, TRAPPC2B, CCDC174, NXF2B,
PINX1, STAT4, MTIF2, HLA-E, EIF1, CRTC2, CCNT2, ZNF462, NR1H2, MAB21L2, CLASP2, ZNF496, ERMN, VPS26A, RNASEL, WHAMM, HP, TBP, BUD13, PELI2, PIGH, PPIP5K2, FBXO33, POLR3C, VCAN,
AFF4, RNF138, NOS1AP, WTAP, ALKBH1, CERS5, CCDC59, DHRS13, TENT4A, TGIF1, AQP8, PPP3CC, MTCH2, PLOD1, UGP2, RBM10, TRAPPC14, CNOT9, BAP1, PRPF4, CCKBR, SYF2, ATP9B, CD7, FKBP14,
PLSCR4, PTPN2, CDK11B, RPL24, C9orf72, TMA16, FIP1L1, IRF3, ELOVL4, DEDD, MED30, KLHL31, IL10RB, KDM6B, RBM17, CYTH1, PNLIP, CALCOCO2, MED26, CERT1, PDGFRA, KHDC4, B4GALT3, BRD9, RBM39,
EIF1B, IST1, KRT34, SRSF3, BRD2, PARVB, RUBCN, STRN3, JOSD1, ZNF331, DOCK7, ATF7IP, DNAJA2, PTPN1, PPARGC1A, STAB2, HDAC6, RLF, NSD3, RHOXF2B, RUNX2, BAG1, MECP2, NDRG1, AGXT2,
ILKAP, STXBP6, CNOT8, ADPRM, TPP2, MTREX, ROBO2, UBE2B, FAM91A1, HNRNPD, PITX2, USP36, SUPT5H, RBM22, TMEM11, ASXL1, ERICH6B, IL6R, TNFAIP3, KRTAP16-1, MMP3, GABPB1, PHC2, NFKBIA, SYCP2L,
CEP95, UBXN1, EFCAB12, ITK, SLC16A12, GDNF, GNRHR, GTF2B, UBE2D3, CNOT2, RC3H1, CCNT1, SLC25A26, OLAH, ASB14, SF1, ZCCHC8, WDR45B, EBF1, ULBP1, C6, ENTPD6, CDK11A, NFX1, WDR91,
ZC3H12A, BMAL1, FBXO3, TMEM259, SCN5A, VCPKMT, SLC1A6, PPIL4, MAP1LC3B, GPD2, GRIPAP1, HNRNPL, AQP1, DRD2, UBE2I, EVA1C, SP100, ZNF263, TMCC1, ZNF26, GARIN2, ZNF273, ZBTB20, RBFOX2, CCK,
EFNA1, CLTC, TMEM132B, ZNF791, KIAA0319L, TTC9B, SCAF4, CIRSR, SUPV3L1, ENOX2, ATAD2, COX7A2L, TERF2, IVNS1ABP, PKM, TAF11, VMP1, HSF1, AP2A1, RBM33, CCNH, NR4A2, BTN2A2, SDCBP2, SNX11,
MYORG, CCNL1, ZNF121, LUZP4, ANKHD1, BTG1, SLIRP-OT1, PIGA, TNKS, OR7G3, PPM1D, N4BP2L1, WIPF3, ATG2A, TRAPPC12, NACA, ADAMTS9, TBC1D25, ATPAF1, SRSF4, IDI1, POLK, SENP5, SNRK, TSLIG3A,
DMD, XAB2, RSRC2, CCNB1IP1, DCUN1D3, ERVW-1, EXOSC8, YTHDF1, RAPGEF1, RNF149, ARHGEF12, NXT1, ZNF253, TRIM39, ZDHHC14, HTR3D, ZBTB21, PPFIA3, BFAR, WDR74, CC2D1B, PABPC4, IL6, WDR44, BAZ2A,
ANKLE2, EFCAB6, TERF2IP, SPINK5, ABAT, PPM1F, RPL34, PRPF38A, CLK3, STK24, TUBA3C, RPL35A, RBMS3, RBMX, RSL24D1, PHF1, RLIM, PECAM1, CWC25, R3HCC1L, SMCHD1, KIAA0586, MTMR14, WDR33, ZNRF4,
ADGRL3, TOX4, PNRC1, RBM7, ZIC4, NBR1, DBF4, GLCE, ZBTB35, RMI1, FBXL12, SLC11A2, NPAT, SPIDR, SERPINB4, CSNK2B, FEM1C, GABARAPL1, GATAD2B, PARP1, SNRPA1, HIC1, MCM7, GGNBP2, HELQ,
PCLAF, RMC1, MCF2L2, USPL1, SLC16A10, TMEM59, ASRGL1, TAF1D, SLCO2B1, SRPX2, ZMIZ1, NARF, EXOC3, ZNF274, VTA1, PTP4A3, ARHGAP21, EIF4A1, PLGRKT, RGS8, ING1, ADAMTS18, PCDH10, CFAP161, LSM8,
NASP, TET2, COL1A2, SAMD4B, FA2H, RABGAP1, POFUT3, COG7, HECA, DDI2, NDRG2, TIMM17A, RTN1, CCDC9, RALGDS, PTPN12, HOXA2, ITGA7, INPP4B, PCBP2, C1RL, PSTPIP2, ARID5A, REXO1, RGS1,
DUSP11, DLAT, FNBP4, DCDC2, SLC25A14, SAMD14, CSAD, IQSEC3, SNIP1, RB1, NXF2, UBALD1, CEBPD, SOS1, ZCCHC7, PLIN5, IRAK3, FNDC4, BAZ1A, ZNF114, EIF2B5, REL, UACA, DEDD2, BRAP,
TOPORS, AKAP8, NOP53, GHDC, IDH1, SLC6A16, CRHR1, NECAP1, TENT2, APOBEC3H, IGF1R, ADAM10, ATXN7, ZNF548, C5AR2, CD151, MCL1, MAP1LC3B2, NDEL1, XRN1, SARNP, CDC42SE1, SLC26A7, TMEM176B, FAM241B,
TXNIP, SAP30BP, EMD, MUC16, TSC22D1, ADGRL1, SLC12A8, PSPC1, LAX1, TRMT11, PDE11A, ZNF34, PFDN5, HNRNPH3, COBLL1, PAN2, CNBP, CFAP36, ZNF800, GTF2H4, EOLA2, VIPR2, IGFBP3, PARP10, CENPC,
NBPF20, GMEB2, ZNF3, DHX29, RABGGTB, RAB21, KRT26, PBX1, GARNL3, PACRGL, ZFAND5, SUPT6H, HMCES, CELF6, STX5, R3HDML, USF1, SLC16A2, NFKBIL1, CHD2, OR5AP2, ETS2, PDE4D, LETM2, MAFK,
CLEC4D, PTPRZ1, ANKRD6, PHACTR1, RNF168, TCERG1, ZNF711

Transcription factor: ZNF394 (zinc finger protein 394)
